Disease: hereditary spastic paraplegia 62
Species: Xenopus tropicalis
Database: Alliance of Genome Resources disease annotations
Description: A hereditary spastic paraplegia that has material basis in mutation in the ERLIN1 gene on chromosome 10q24.
Identifier: DOID:0110813
Synonyms: autosomal recessive spastic paraplegia 62; autosomal recessive spastic paraplegia type 62; spastic paraplegia-62; SPG62
Parent terms: is a autosomal recessive disease; is a hereditary spastic paraplegia
Evidence codes: IEA electronic annotation

Associated genes (1):
- erlin1 (ER lipid raft associated 1): implicated via orthology, IEA based on ERLIN1 (Hsa)
